Organism: Mus musculus
Source: miEAA, miRTarBase mature

microRNAs (2):
mmu-let-7b-5p, mmu-miR-30e-5p

microRNA set: Csnk2a1
